Organism: Rattus norvegicus
Source: miEAA, miRWalk GO mature

microRNAs (1):
- rno-miR-1-3p

microRNA set: GO0060373 regulation of ventricular cardiac muscle cell membrane depolarization
